Disease: atelosteogenesis
Species: Mus musculus
Database: Alliance of Genome Resources disease annotations
Description: An osteochondrodysplasia that is characterized by specific patterns of aplasia/hypoplasia of humeri, femora, spine in newborns.
Identifier: DOID:0050648
Parent terms: is a spinal disease; is a osteochondrodysplasia
Evidence codes: IEA electronic annotation

Associated genes (2):
- Flnb (filamin, beta): implicated via orthology, IEA based on FLNB (Hsa)
- Slc26a2 (solute carrier family 26 (sulfate transporter), member 2): implicated via orthology, IEA based on SLC26A2 (Hsa)
